Organism: Homo sapiens
Source: GenCC gene-disease validity submissions

Genes (1):
- IL7 (interleukin 7): limited (autosomal recessive, G2P) PMID:25981006

Disease: immunodeficiency 130 with HPV-related verrucosis
Identifier: MONDO:0032667
